ZNF385B (zinc finger protein 385B)
Homo sapiens, ChEA3 tissue library, retina

Content: genes co-expressed with the factor in samples of this tissue

Co-expressed genes (300):
PCARE AGAP1 PLXDC1 NCOA1 DIRAS2 EPB41L2 CNTNAP2 SLC1A7 SGIP1 ASB8 PCDHAC2 ABCG4 NTNG2 MAP3K13 MADD PLEKHM3 RCVRN MEGF11 ATP1B2 POU6F1 TMEM108 NR2E3 DSCAML1 NCOA2 PCBP3
ARHGAP32 SNAP91 CASZ1 NECAP1 SYT1 CTBP2 AFF2 PROX1 AKNA MAP7 GRAMD1B CAMK2B CHN2 BICRAL LRRC4C SLC17A7 KCNIP2 PROM1 ANK3 DNM1 SLC8A3 HIPK1 ZNF875 PCLO CAMTA1
ANKRD17 ELMOD1 SYNJ1 PLCXD2 SEPTIN4 PWWP2A MAK NRXN2 SLC35F1 CAMK1D KCND3 PHC3 VSTM2A ARHGEF11 ENDOV PSD SMAP2 MAP2 CDHR1 PLCD4 JMJD1C GRIK1 GABRG2 GNB5 KCNB1
TMEM138 PACSIN1 PDE4DIP CNGB1 FAM161B DRC3 RAX2 RP11-96L14.7 ZFR2 RAP1GAP KCNJ10 AMIGO1 AMPH SLC24A4 CEP120 SNAP25 TSPAN7 CHD5 RORA ATP6V0A1 GABRR1 OR13J1 FRMPD1 CPLX3 DTX1
RP11-4K3__A.3 TAFA3 SLC6A1 SVOP LAMP5 PPFIA2 CCDC136 AKAP11 LHFPL4 EZH1 RPGRIP1 NAPB DNAJC27 FAM222A HS3ST3B1 GABRB3 ANKRD33B BBS4 PDZD2 HPCAL4 OPN1SW PRKACB FAM120B GRIA3 DNAJC6
NETO1 RTN4RL1 SETD2 LRTM2 CNRIP1 DPF3 RNF157 MTUS1 WDR17 NRL COBLL1 HCN1 TERF2IP NOL4L CYTH1 USP2 ESRRG ATP1A3 PLEKHB1 SH3GL2 DNM3 PLA2G4C PDE6C BTBD8 LRIT2
DLG2 PAIP2B TULP1 CIPC SYNGR1 AANAT TNRC6C NSF ITSN1 TRAK1 SLC24A2 CPNE6 PTPRT MARCHF1 NGB VPS36 PDE6D CACNA2D4 ENO2 NRXN3 GABRG3 ABLIM2 CLASP1 SCAMP5 LRIT1
GRM6 EPB41 GABRR2 TUB CAMK2D MIR9-1HG ARHGEF9 SIK3 ATP6V1B2 GAD1 ARL3 KAT2B IQSEC1 STXBP1 RP11-23J9.3 SYP ADCY8 VAMP2 TCERG1L PEA15 LRIT3 RP11-624J6.2 DOK6 UNC13B DRD2
C2CD2 CHGB FRMPD2 JPH3 RERE SLC32A1 SRRM3 CDK5R2 EIF4E1B GAD2 LRTM1 TACR3 CNTNAP5 DRD1 LGALSL DNAJC18 TTLL5 CH17-472G23.4 CACNB2 AP3M2 ANKRD33 ADCY5 SESN1 NGRN ZNF540
HLF TRAC WIF1 FRY NPY CADM2 KCNG4 ESRRB CABP1 SLITRK2 CKB CC2D2A GUCA1C FOXO3 TTC3P1 PDZPH1P PHYHIPL ZNF34 CRHR1 KCNH2 CPEB3 ZNF33A SLC8A2 HEY2 CHRNB2
GNAZ BTRC TPD52 ESPN C1QL2 MPP4 SLC60A1 DOP1A PPP2R2B MARCHF9 SYT9 TNR TMCC2 AAK1 FAM76A TOB2 PTPRN SLC6A11 KLHL8 NDRG3 MYL4 VOPP1 PEX5L UBE2QL1 STX3
SNCB GIGYF2 RBM23 AFF1 MEF2D ST18 PCSK2 CABP5 BBOF1 HERPUD2 CHRNA2 TOGARAM1 CCDC177 ARR3 UBAP1L IFT88 GPRASP1 RASGRF1 SLC6A9 ABCA4 TJP2 ZC3H6 CACNG3 SPATA6 ANKS1A
